Organism: Homo sapiens
Source: Probes & Drugs

Targets (6):
- AMPC: biochemical pActivity 4.35
- APEX1 (apurinic/apyrimidinic endodeoxyribonuclease 1): biochemical pActivity 5.1
- L3MBTL1 (L3MBTL histone methyl-lysine binding protein 1): biochemical pActivity 4.55
- POLB (DNA polymerase beta): biochemical pActivity 4.7
- TDP1 (tyrosyl-DNA phosphodiesterase 1): biochemical pActivity 4.35
- TGR: biochemical pActivity 4.6

Compound: WAY-605070
